# Vascular smooth muscle cell(VSMC), Ectocervix

Organism: Homo sapiens
Source: CellMarker 2.0
Tissue: Ectocervix
Condition: normal

Marker genes (1):
- TAGLN (transgelin): experiment (PMID 34156975)

Cell Ontology: CL:0000359
Papers: Distinct populations of antigen-specific tissue-resident CD8+ T cells in human cervix mucosa. JCI insight 2021 (PMID 34156975)
